# neurotransmitter receptor transport, postsynaptic endosome to lysosome

Organism: Macaca mulatta
Source: Gene Ontology annotations
Aspect: biological process
Evidence codes: IBA biological aspect of ancestor; IEA electronic annotation

The directed movement of neurotransmitter receptor from the postsynaptic endosome in tranpsort vesicles to the lysosome for degradation.

Genes annotated directly (1):
- AP3D1 (adaptor related protein complex 3 subunit delta 1): involved in, IBA; IEA

Identifier: GO:0098943
Parent terms: is a intracellular protein transport; is a endosome to lysosome transport; is a protein localization to lysosome; is a establishment of protein localization to vacuole; is a neurotransmitter receptor transport
